exon-exon junction subcomplex mago-y14
Danio rerio, Gene Ontology annotations

Component of the core exon-exon-junction complex (EJC). Fairly conserved in eukaryotes; in Drosophila, consists of the Mago and Y14 (tsunagi) gene products. Important for coupling nuclear and cytoplasmic events in gene expression. Inhibits the ATPase activity of eIF4AIII (Q9VHS8) to ensure a stable association of the EJC core with the mRNA.

Identifier: GO:1990501
Synonyms: exon junction subcomplex MAGOH-Y14; MGN-RBM8A complex
Parent terms: is a exon-exon junction complex; is a ATPase inhibitor complex
Aspect: cellular component
Evidence codes: IBA biological aspect of ancestor

Genes annotated directly (1):
- magoh (mago homolog, exon junction complex subunit): part of, IBA
